# endocytosis

Organism: Aspergillus nidulans FGSC A4
Source: Gene Ontology annotations
Aspect: biological process
Evidence codes: IBA biological aspect of ancestor; IEA electronic annotation; IMP mutant phenotype

A cellular process in which cells take up external materials or membrane constituents by the invagination of a part of the plasma membrane to form a new membrane-bounded vesicle.

Genes annotated directly (4):
- ANIA_03842 (Rab family GTPase rabB): acts upstream of or within, IMP PMID:20534811
- ANIA_05020 (Arf family GTPase arfB): acts upstream of or within, IMP PMID:18539885
- ANIA_05912 (Arf family GTPase ARL1): involved in, IEA
- cbf5 (pseudouridine synthase swoC): acts upstream of or within, IMP PMID:14573468

Genes annotated directly: involved in, IBA (16):
ANIA_09359, cdc42, myoA, ANIA_04615, ANIA_03732, ANIA_06614, ANIA_03696, ANIA_09063, ANIA_03807, ANIA_01462, ANIA_08023, ANIA_04915, pan1, ANIA_00317, ANIA_04709, ANIA_08862

Genes annotated directly: involved in, IBA; IEA (8):
acnA, ANIA_01768, ANIA_02516, ANIA_02756, ANIA_03424, ANIA_07760, ANIA_08831, end3

Further genes annotated to more specific terms (23):
ANIA_00056 ANIA_00306 ANIA_00673 ANIA_01089 ANIA_01741 ANIA_02050 ANIA_03302 ANIA_04463 ANIA_05224 ANIA_05453 ANIA_07016 ANIA_07741 ANIA_08065 ANIA_08222 ANIA_08798 ANIA_09105 ANIA_10804 ANIA_11104 aps2 apyA creD hulA palF

Identifier: GO:0006897
Synonyms: endocytic import into cell; vesicle endocytosis
Parent terms: is a import into cell
Child terms with annotated genes: receptor-mediated endocytosis (14); ubiquitin-dependent endocytosis (11)
